Set: neoplasm of the breast
Species: Homo sapiens
Database: Harmonizome dataset GWASdb SNP-Phenotype Associations
Description: A tumor (abnormal growth of tissue) of the breast. (Human Phenotype Ontology, HP_0100013)
Link: http://jjwanglab.org/gwasdb/gwasdb2/gwasdb2/go_trait/HP:0100013
Set type: phenotype
Association: gene-phenotype associations by manual GWAS curation
Measurement: genetic association by data aggregation from genome-wide association and other genetic association studies

Genes (471):
FGFR2, ZNF365, SLC4A7, EMBP1, ZMIZ1, CCDC170, TOX3, RAD51B, MRTFA, CDYL2, ADAM29, DIRC3, ELL, EBF1, MLLT10, FTO, ERBB4, STXBP4, PAX9, BABAM1, MDM4, ITPR1, TERT, ANKLE1, ABHD8,
LSP1, ARHGEF5, PEX14, CCDC88C, USHBP1, NR2F6, SNTG1, CACNB4, SYNPR, EMID1, LGR6, RALY, TGFBR2, DCLRE1B, STAM2, TCF7L2, CHST9, RNF146, CDKN2B-AS1, PDE4D, TET2, FMN1, ADCY2, BRCA2, OLA1,
LRMDA, COL1A1, SIAH2, DDA1, ANO8, GRIK1, TMEM132C, GNA12, ARHGAP10, FGD5, LINC00536, PCDH15, TNIP3, DCT, GRID2, PLVAP, GRID1, EHD3, CYP19A1, CLINT1, MYO9B, CDH13, PLXNC1, BCL9, PTPRD,
SLX4, FHIT, TNNT3, CLDN11, SHROOM4, BNC2, CEP83, PRKACB, ALOX5AP, RFX8, CAMKMT, DSCAM, PLCB1, PDE11A, SGCD, ROBO1, MCM8, NRG1, GRXCR1, GTPBP3, CACNA2D3, ZNF462, CTH, ABCC4, WASF2,
PLEKHA8, SOX6, ATE1, ESR1, ME3, CFTR, PIEZO2, ZNF607, SHISA9, ADGRL2, FHOD3, ADAMTS16, PLCG2, GRM7, INVS, PBX1, GJA3, NXPH1, CALCR, CD80, MALRD1, PRSS55, SLC45A1, ATP8B1, SLC51A,
APBA2, FBN1, USP10, FARP1, LOC100506172, PDE1B, CLPB, PRPF18, SMARCAD1, SLC44A5, SH2D4B, ZNF577, KAT2B, ZFAND4, NWD2, SYT6, LINC00189, CNTNAP2, BCAS3, NTN1, LPP, RELN, HCN1, DCC, SMAD6,
ABCC1, CPS1, KLHL32, TRAPPC9, APP, PTPRJ, CACNA1C, PSORS1C2, ADCY10, SLC25A21, OGFRL1, FRMD8, DIAPH3, GNG12, PCSK6, DGKB, IQSEC3, PPP2R2B, ITPR2, FRMD5, NLGN1, DPP8, MAP3K21, SUPT3H, MAN1B1,
SPMIP2, MAGI1, ARFGEF1, SHLD1, EGFR, NR3C2, AIG1, MDGA2, MAP2, RYR2, GALNT1, LOC146513, SHROOM3, SYT17, ZMYND15, TTYH1, CWC15, LOC100507195, LOC100130458, BTNL2, PRKAG2, CTNNA2, LINC00578, PRR16, TMEFF2,
FYN, ALKBH6, GALNT18, BMPR1B, CHST11, DDX60L, TPK1, NRXN3, PXDNL, RBFOX1, ADAMTSL3, ELMO1, PCDH9, ZNF385D, CYP2C8, ANKFN1, CHD9, DOCK1, NLRP9, CLIP3, RHOBTB3, SRGAP1, USP45, PAX2, SCARB1,
CACNA1E, SLX9, DEUP1, LPA, RPS6KA2, KCNJ3, AOX2P, GRIN2B, SDHAF3, NRG3, ALPK3, CADM1, LHPP, SLC9C2, FGF12, PRDM5, PTPRO, PAQR5, GPA33, PPM1E, ADARB2, AIFM2, SP100, KIF26B, GTSF1,
RNF168, FAM13A, ARMC8, MEMO1, SOX5, DCLK1, LINC00540, FRMD4A, DPH6, CIDEA, NFIA, MRPL23, FOXP1, ARHGEF10, POLR1A, TFEC, EIF3E, COL13A1, LDB2, SEZ6L, SRD5A3, C6orf89, ESRRG, ASS1, FBLN1,
NGEF, PPA2, SYK, MICAL2, NCOR2, TBC1D22A, KIF13B, MLPH, GBA3, KIAA1217, RIN3, MACROD1, LIMCH1, DOP1A, OR8A1, DLG2, USP6NL, PRKN, GNAI1, NUDT3, PITPNM3, FAM178B, DOCK5, CDH23, LOC100505776,
DGKI, TMEM222, DMD, CEP128, SERPINB11, ABCC11, HS3ST4, UMODL1, AKNAD1, LOC339862, SCHIP1, CADM2, GARIN1B, SORCS1, FAM107B, KIAA1958, DAB1, PKHD1, BTNL8, GABRB1, CDH12, AADACL3, WHRN, LIN28B, ARID1A,
ATP6V1E1, LAMA2, LUZP2, TMEM132D, ASTN2, LOC728755, NTM, UBE2W, ASPA, GLIS3, SBF2, IQCJ, ELOVL6, MAD1L1, KCNB1, INSC, LOXHD1, MARCHF1, MTHFR, SLIT3, MROH2A, RAI1, MTUS1, ADGRB3, SASH1,
ONECUT2, SLC9A9, CD38, ENTREP2, SNAP25, KMO, GALNTL6, CTIF, ITGB2, SCUBE1, FAM163A, SNCA, SGK1, LYN, CSPP1, CNTN5, NUP160, CFAP299, SLC8A1, ARHGAP15, THADA, ICAM5, SCN3A, FAT4, TOX,
CLOCK, SLIT1, SEMA3E, PARD3B, CLIC5, ERC2, LINC01621, KIF16B, FRMD6, NKAIN3, ATXN1, PDZRN3, ABCC5, MAN2B2, MICOS10-NBL1, OSBPL1A, CCDC174, IRAK3, SPTBN1, TMEM165, MACROD2, DCAF4, LRP5L, CFAP61, SAMD3,
TRMT9B, PELP1, PADI3, FGF6, ANKS1B, FAM111B, TMEM132B, IFI27L1, RPH3AL, DPF3, THSD4, ZFAT, KL, CLEC16A, FGF10, NPHS2, EEFSEC, KIF2B, NTSR1, PTCD3, UHRF1, ABAT, VWA3B, PDCL2, SPOCK1,
AGMO, TMEM175, NPAS3, CHD2, SDK1, NKAIN2, PGCKA1, PODXL, BORCS6, IKBIP, APAF1, SEC31B, SCARB2, LRRC4C, KALRN, TCP11, FGD4, GRIN3A, ABCA8, ZFYVE1, SLC2A5, TCF3, MMP16, CACHD1, CPM,
CSMD1, GPAT3, TMEM167A, PCAT1, TLL1, FLYWCH1, NBEA, HS6ST3, RBFOX3, PLA2R1, RMST, OPRD1, LRP1B, TBX19, PPARA, NDUFA10, KLF7, SRGAP3, FRYL, WWOX, RETREG1
